Set: sebaceous gland cell line
Species: Homo sapiens
Database: Harmonizome dataset TISSUES Text-mining Tissue Protein Expression Evidence Scores
Set type: tissue
Association: protein-tissue associations from automated text-mining of biomedical literature
Measurement: association by text-mining

Genes (18):
LGALS12 PLIN5 PLIN3 MC5R PLIN2 PTAFR FDX1 MC1R PLIN1 SCD NR5A1 SREBF1 CXCL8 RETN PTGS2 FASN PPARG AR
